Organism: Escherichia coli K-12
Source: Gene Ontology annotations
Aspect: molecular function
Evidence codes: IBA biological aspect of ancestor; IDA direct assay; IEA electronic annotation

Genes annotated directly (1):
- murF (UDP-N-acetylmuramoyl-tripeptide--D-alanyl-D-alanine ligase): enables, IDA PMID:2186811; IBA; IEA

GO term: UDP-N-acetylmuramoylalanyl-D-glutamyl-2,6-diaminopimelate-D-alanyl-D-alanine ligase activity
Catalysis of the reaction: ATP + UDP-N-acetylmuramoyl-L-alanyl-D-glutamyl-meso-2,6-diaminoheptanedioate + D-alanyl-D-alanine = ADP + phosphate + UDP-N-acetylmuramoyl-L-alanyl-D-glutamyl-6-carboxy-L-lysyl-D-alanyl-D-alanine.
Identifier: GO:0008766
Parent terms: is a acid-amino acid ligase activity
